sterol metabolic process
Saccharomyces cerevisiae S288C, Gene Ontology annotations

The chemical reactions and pathways involving sterols, steroids with one or more hydroxyl groups and a hydrocarbon side-chain in the molecule.

Identifier: GO:0016125
Synonyms: sterol metabolism
Parent terms: is a steroid metabolic process
Child terms with annotated genes: ergosterol metabolic process (32); sterol biosynthetic process (33); zymosterol metabolic process (5)
Aspect: biological process
Evidence codes: IBA biological aspect of ancestor; IEA electronic annotation; IGI genetic interaction; IMP mutant phenotype

Genes annotated directly (9):
- YEH1 (sterol esterase): involved in, IMP PMID:15713625; IBA; IEA
- SAY1 (steryl deacetylase): involved in, IMP PMID:18034159
- VPS4 (AAA family ATPase VPS4): involved in, IGI with OSH7 PMID:16096648; IMP PMID:16096648
- ATG26 (sterol 3-beta-glucosyltransferase): involved in, IMP PMID:10224056; IBA
- ARE1 (sterol acyltransferase): involved in, IMP PMID:10672016
- OSH7 (oxysterol-binding protein related protein OSH7): involved in, IGI with OSH6 PMID:16096648; IEA
- TGL1 (sterol esterase): involved in, IMP PMID:15713625; IBA
- OSH6 (oxysterol-binding protein OSH6): involved in, IGI with OSH7 PMID:16096648; IEA
- YEH2 (sterol esterase): involved in, IMP PMID:15632184; IMP PMID:15713625; IBA; IEA

Further genes annotated to more specific terms (36):
AIM33, ARE2, CAB1, CYB5, ERG1, ERG10, ERG11, ERG12, ERG13, ERG2, ERG20, ERG24, ERG25, ERG26, ERG27, ERG28, ERG29, ERG3, ERG4, ERG5, ERG6, ERG7, ERG8, ERG9, GRE2,
HMG1, HMG2, IDI1, MCR1, MVD1, NCP1, NSG1, NSG2, PDR16, PDR17, PGA3
